microRNA set: thiol oxidase activity (GO:0016972)
Species: Homo sapiens
Database: miEAA, GO Annotations indirect mature

microRNAs (61):
- hsa-miR-597-5p
- hsa-miR-670-5p
- hsa-miR-3919
- hsa-miR-1252-5p
- hsa-miR-4710
- hsa-miR-422a
- hsa-miR-188-5p
- hsa-miR-210-3p
- hsa-miR-92a-3p
- hsa-miR-514a-5p
- hsa-miR-548n
- hsa-miR-7110-5p
- hsa-miR-6782-5p
- hsa-miR-668-3p
- hsa-miR-877-3p
- hsa-miR-6134
- hsa-miR-1185-1-3p
- hsa-miR-4756-3p
- hsa-miR-33a-5p
- hsa-miR-3672
- hsa-miR-6791-5p
- hsa-miR-3650
- hsa-miR-4308
- hsa-miR-4520-3p
- hsa-miR-887-3p
- hsa-miR-376c-3p
- hsa-miR-484
- hsa-miR-6842-5p
- hsa-miR-4787-5p
- hsa-miR-451b
- hsa-miR-432-5p
- hsa-miR-642b-5p
- hsa-miR-1185-2-3p
- hsa-miR-548e-5p
- hsa-miR-376a-3p
- hsa-miR-378h
- hsa-miR-106b-3p
- hsa-miR-18a-3p
- hsa-miR-378i
- hsa-miR-7854-3p
- hsa-miR-4638-3p
- hsa-miR-378c
- hsa-miR-6758-5p
- hsa-miR-378b
- hsa-miR-6856-5p
- hsa-miR-335-5p
- hsa-miR-1294
- hsa-miR-378f
- hsa-miR-378d
- hsa-miR-298
- hsa-miR-378a-3p
- hsa-miR-483-5p
- hsa-miR-615-3p
- hsa-miR-6752-5p
- hsa-miR-6516-3p
- hsa-miR-518c-5p
- hsa-miR-135b-3p
- hsa-miR-378e
- hsa-miR-6077
- hsa-miR-4292
- hsa-miR-183-5p
